glycogen storage disease IXC
Xenopus tropicalis, Alliance of Genome Resources disease annotations

A glycogen storage disease IX characterized by autosomal recessive inheritance of hepatomegaly, hypotonia, growth retardation, and liver dysfunction with onset in childhood and improvement of symptoms with age that has material basis in homozygous and compound heterozygous mutation in the PHKG2 gene on chromosome 16p11.

Identifier: DOID:0111043
Synonyms: glycogenosis type 9C; glycogenosis type IXc; glycogen storage disease type 9C; glycogen storage disease type IXc; GSD9C; GSD IXC
Parent terms: is a glycogen storage disease IX; is a autosomal recessive disease
Evidence codes: IEA electronic annotation

Associated genes (1):
- phkg2 (phosphorylase kinase, gamma 2 (testis)): implicated via orthology, IEA based on PHKG2 (Hsa)
